Gene list: hsa-miR-188-5p
Species: Homo sapiens
Database: Harmonizome dataset TargetScan Predicted Nonconserved microRNA Targets
Link: http://www.targetscan.org/cgi-bin/targetscan/vert_70/targetscan.cgi?mirg=hsa-miR-188-5p
Set type: microRNA
Association: target gene-microRNA associations predicted using nonconserved miRNA seed sequences
Measurement: association by computational motif search

Genes (306):
ATP2B4, ZNF174, ANKRD33B, TP63, B3GALT2, TTC31, GANAB, TMBIM1, LRRC1, AFG1L, ZNF565, PPIL4, GPN1, EXOSC9, R3HCC1L, TAPBP, FABP4, CCNG1, TADA1, TMEM128, FGD5, DAAM1, KAT7, ALKBH1, MOB1B,
BEAN1, SLC43A3, RGS20, CAVIN2, TYW3, KDM4C, GDF9, BPIFC, COG5, XRCC5, ZNF451, CHRM2, SLFN5, RASA1, ATG10, MPZL2, NOL10, IFT80, PGAP1, KCNH7, NRG4, AMDHD1, ITGAV, MTNAP1, POLD3,
STIM2, VAV3, SOS2, BPGM, NOTCH2, THPO, PEX3, DESI1, DHCR24, OCM2, STX6, HNRNPA0, KCNJ5-AS1, CYRIB, N4BP2L2, CASR, NR4A3, GLIPR1, MEAF6, MAP3K7CL, TIAM1, TCL1A, OCM, CLU, CCDC85C,
MOAP1, IQCE, CEP97, SH2D4B, CBFA2T3, CYBRD1, TMEM181, SUDS3, CWF19L2, CHRM5, FOXC1, STX18, MMP1, ZNF74, ABCD2, ST3GAL6, PGC, PLEKHA7, NOX4, NXPH4, ZBED8L, JRKL, RSPO3, RSAD1, WNT10B,
MRPL17, EVI2A, WASHC4, NRK, FOXN2, GATAD1, MARS2, SMIM15, ENDOV, ST13, KRT82, CNKSR2, SRXN1, GAREM1, AGBL4, CYP27B1, PLXNC1, WDR43, FAM76A, TLR6, HNMT, PTAFR, TRIM10, MBD1, HDAC1,
HNRNPA1, PCTP, COL6A6, PTGER4, STEAP4, SBSPON, FBXO10, GOLGA6B, SNTB1, GOLGA6A, OTUB2, KLF10, FGFR1OP2, EDEM1, TIFA, ZNF25, SLC25A20, PTGER3, PRDM9, ELK4, PTX3, KAT2B, FAM114A1, SEC61A2, UPF3A,
CWC22, SEMG2, SEPTIN10, PPIP5K2, STK16, RLF, MUC15, RSRC2, CD74, DNAJB4, LOC100130705, GADL1, SLC39A9, ANKRD29, RXFP3, OTUD1, RNF41, GPM6B, MAP1LC3B2, HOXA13, ZNF180, SERPINB11, CCDC88A, VPS13C, ARL8B,
PRELID3B, CPSF2, DNA2, KLHL20, CCNA2, PTBP3, STXBP5, NRG1, PRSS12, SECISBP2L, TMEM263, PABIR2, RIMOC1, IFI44, HACD2, ASH1L, CYB561D1, INPP4B, CGN, KLLN, DPPA3, PER2, RAMP1, CRK, TMPRSS15,
GATC, SLC25A21, CNIH1, REEP1, STYK1, PPIA, ATP10B, FBXO32, MDC1, SLC8B1, GOLGA6D, SUCLG2, ANAPC16, MFSD8, BUB3, UFL1, MTRNR2L5, DCLK3, SEMA3G, RNF7, STARD4, GPR65, CENPU, ODC1, CYYR1,
ZC3HAV1, PHF20L1, CCR9, ZNF560, ZNF843, EVA1C, AADACL3, IL33R, LGALS8, TMEM266, BAIAP2L1, SNAPC1, ERCC3, CCNJ, DEGS1, FGFR2, ZNF470, LAPTM4B, METTL15, ZNF660, LACC1, ZNF611, MAGOHB, LPAR1, DCUN1D2,
PDGFD, COX10, CCDC87, ACBD7, SRP9, AMIGO2, HSPA13, GPR12, PRDM8, TNFSF4, TRPC1, ANKRD34A, PLXDC2, OSGIN2, CYP4X1, TANC1, PHACTR2, ABITRAM, TBCE, NXPE1, PPP3R1, PRKAB2, NCBP1, DENND5A, SRRM4,
FBXL5, NEUROD1, DNAJC21, TIMM10B, BAG5, ARMCX2, TBC1D23, DLG1, KCND2, CUL4B, CD99, FAM111A, RNASE4, GSTM3, RAB11FIP4, ADCY6, INSM1, TMEM132C, ARPC2, MRPS16, TSPAN8, PGM2L1, MCAT, TXNRD1, ANKFY1,
INTU, ELF3, MTHFD1L, USP18, KIAA0319, IGHMBP2
